Organism: Homo sapiens
Source: Enrichr library Virus-Host PPI P-HIPSTer 2020
Set type: human proteins that interact, or are predicted to interact, with a virus or viral protein
Resource: http://phipster.org/

Genes (9):
TERF2, YWHAZ, PKM, VCP, YWHAE, GRB2, SRC, YWHAQ, MCM7

Gene set: Human rhinovirus A36 2C (P2-C)
